Organism: Caenorhabditis elegans
Source: WormEnrichr library GO Molecular Function AutoRIF
Set type: genes linked to the term through PubMed papers that mention both

Genes (14):
- aman-1 (Alpha-mannosidase)
- aman-2 (Alpha-mannosidase)
- aman-3 (Alpha-mannosidase)
- bre-2 (Beta-1,3-galactosyltransferase bre-2;Hexosyltransferase)
- bre-3 (Beta-1,4-mannosyltransferase bre-3)
- bre-4 (Beta-1,4-N-acetylgalactosaminyltransferase bre-4)
- bre-5 (Beta-1,3-galactosyltransferase bre-5;Hexosyltransferase)
- gly-12 (Alpha-1,3-mannosyl-glycoprotein 2-beta-N-acetylglucosaminyltransferase)
- gly-13 (Putative alpha-1,3-mannosyl-glycoprotein 2-beta-N-acetylglucosaminyltransferase)
- gly-14 (Alpha-1,3-mannosyl-glycoprotein 2-beta-N-acetylglucosaminyltransferase)
- gly-2 (Alpha-1,6-mannosylglycoprotein 6-beta-N-acetylglucosaminyltransferase)
- lec-4 (Galectin)
- rib-1 (Exostosin-1 homolog)
- rib-2 (Exostosin-like-3 homolog)

Set: acetylglucosaminyltransferase activity (GO:0008375)
